Organism: Homo sapiens
Source: DSigDB
Evidence: PubChem bioassay activity

Targets (1):
- CYP19A1 (cytochrome P450 family 19 subfamily A member 1): Potency 0.1186 uM; Potency 0.3349 uM

Compound: anastrozole
